# nitric-oxide synthase regulator activity

Organism: Homo sapiens
Source: Harmonizome dataset GO Molecular Function Annotations
Set type: molecular function
Association: gene-molecular function associations from curated gene annotations
Measurement: association by literature curation

Modulates the activity of nitric oxide synthase. (Gene Ontology, GO_0030235)

Genes (7):
ESR1, ATP2B4, EGFR, HSP90AB1, DYNLL1, HSP90AA1, AKT1

Link: http://amigo.geneontology.org/amigo/term/GO:0030235
